GOCC_POSTSYNAPTIC_DENSITY_MEMBRANE
Homo sapiens, MSigDB 2026.2.Hs, GO cellular component

postsynaptic density membrane

Exact source: GO:0098839

Members (119):
ABHD17A, ABHD17B, ABHD17C, ACTN2, ADAM22, ADCY1, ADGRB3, ADRA2A, ANP32E, ASIC1, ASIC2, ATP2B2, CACNA1C, CACNG2, CACNG3, CACNG4, CACNG5, CACNG7, CACNG8, CHRM1, CLSTN1, CLSTN2, CLSTN3, CNKSR2, CRHR1,
CSMD2, DAGLA, DCC, DLG1, DLG2, DLG3, DLG4, EFNB2, ELFN2, EPHA4, EPHA7, ERBB4, FGF22, GPR158, GRIA1, GRIA2, GRIA3, GRIA4, GRID1, GRID2, GRIK1, GRIK2, GRIK3, GRIK4, GRIK5,
GRIN1, GRIN2A, GRIN2B, GRIN2C, GRIN2D, GRIN3A, GRIN3B, GRM1, GRM5, GSG1L, IGSF21, IGSF9, IQSEC1, IQSEC2, IQSEC3, KCNH1, KCNK2, KCNT1, LIN7A, LIN7B, LIN7C, LRFN1, LRFN2, LRFN3, LRFN4,
LRFN5, LRRC4, LRRC4B, LRRC4C, LRRTM2, LRRTM3, NECTIN3, NETO1, NETO2, NLGN4X, NLGN4Y, NOTCH1, NSG2, NTM, OPRD1, PLPPR4, PRR7, PRRT1, PRRT2, PTPRO, PTPRS, RGS7BP, RGS9, RNF10, SEMA4B,
SEMA4C, SEMA4F, SHISA6, SHISA7, SHISA9, SIGMAR1, SLC16A7, SLC30A1, SLITRK1, SLITRK3, SLITRK5, SORCS2, SORCS3, STX1A, SYNDIG1, TMEM108, TMEM240, TRAPPC4, VANGL2
